PMC9036065-Table8.XLSX-SP42 Vs SP LP15 Down-Targets
Homo sapiens, Enrichr library Rummagene signatures

Study: PMC9036065
Set type: gene sets mined from supplementary tables of open-access papers
Resource: https://rummagene.com/

Labelled down (45):
SCMH1, PRKCD, TMEM125, RC3H1, ELOVL1, TMEM9B, TKT, UBXN11, ZBTB37, EBNA1BP2, CCR3, MESD, CEMIP, FOSL2, DENND2B, DARS2, CDC42BPB, DCP1A, CNKSR1, KCNAB1, RFT1, EHHADH, SERPINC1, FAM110D, OPHN1,
BABAM2, MPL, TIE1, ABHD17C, FAM131C, EXOC3L4, CEP85, CDC20, PDIK1L, SH3BGRL3, PLB1, CFAP57, LMNB1, ZNF593, ASCL3, CATSPER4, CENPL, KLHL20, AKIP1, TNFAIP2
